Organism: Homo sapiens
Source: DSigDB
Evidence: ChEMBL activity

Targets (5):
- CYP1A2 (cytochrome P450 family 1 subfamily A member 2)
- CYP2D6 (cytochrome P450 family 2 subfamily D member 6 (gene/pseudogene))
- CYP2C9 (cytochrome P450 family 2 subfamily C member 9)
- CYP2C19 (cytochrome P450 family 2 subfamily C member 19)
- CYP3A4 (cytochrome P450 family 3 subfamily A member 4)

Compound: alprostadil
